# glioblastoma proneural subtype

Organism: Homo sapiens
Source: Rat Genome Database disease ontology annotations
Evidence codes: IEP expression pattern

A glioblastoma that is characterized by IDH1 and p53 mutations and Platelet Derived Growth Factor A amplification.

Genes annotated directly (1):
- RB1 (RB transcriptional corepressor 1): IEP PMID:22157621

Identifier: DOID:0050804
Parent terms: is a glioblastoma
